Gene list: Folic Acid Deficiency
Species: Homo sapiens
Database: Harmonizome dataset DisGeNET Gene-Disease Associations
Link: https://www.disgenet.org/browser/0/1/0/C0016412
Set type: disease
Association: gene-disease associations curated from genetic association studies
Measurement: genetic association by data aggregation from genome-wide association and other genetic association studies

Genes (65):
- ADH5 (alcohol dehydrogenase 5 (class III), chi polypeptide)
- ALDH2 (aldehyde dehydrogenase 2 family member)
- APOE (apolipoprotein E)
- BCL2 (BCL2 apoptosis regulator)
- BRCA1 (BRCA1 DNA repair associated)
- BRCA2 (BRCA2 DNA repair associated)
- C5 (complement C5)
- C5AR1 (complement C5a receptor 1)
- CBS (cystathionine beta-synthase)
- CRP (C-reactive protein)
- CSTB (cystatin B)
- CTSL (cathepsin L)
- CYP2J2 (cytochrome P450 family 2 subfamily J member 2)
- DCTN4 (dynactin subunit 4)
- DHFR (dihydrofolate reductase)
- DKK1 (dickkopf Wnt signaling pathway inhibitor 1)
- DNMT1 (DNA methyltransferase 1)
- DVL1 (dishevelled segment polarity protein 1)
- ESR1 (estrogen receptor 1)
- FHIT (fragile histidine triad diadenosine triphosphatase)
- FOLR1 (folate receptor alpha)
- FPGS (folylpolyglutamate synthase)
- GLI2 (GLI family zinc finger 2)
- GNAS (GNAS complex locus)
- GPT (glutamic--pyruvic transaminase)
- GTF2H1 (general transcription factor IIH subunit 1)
- GZMM (granzyme M)
- H2AX (H2A.X variant histone)
- H3-4 (H3.4 histone, cluster member)
- HSPA5 (heat shock protein family A (Hsp70) member 5)
- IFNG (interferon gamma)
- IGF1 (insulin like growth factor 1)
- IGF2 (insulin like growth factor 2)
- IL10 (interleukin 10)
- IL2 (interleukin 2)
- KHDRBS1 (KH RNA binding domain containing, signal transduction associated 1)
- LEP (leptin)
- LOC102724560 (cystathionine beta-synthase like)
- LPL (lipoprotein lipase)
- MARK2 (microtubule affinity regulating kinase 2)
- MTHFD1 (methylenetetrahydrofolate dehydrogenase, cyclohydrolase and formyltetrahydrofolate synthetase 1)
- MTHFR (methylenetetrahydrofolate reductase)
- MTR (5-methyltetrahydrofolate-homocysteine methyltransferase)
- MTRR (5-methyltetrahydrofolate-homocysteine methyltransferase reductase)
- MYC (MYC proto-oncogene, bHLH transcription factor)
- MYOG (myogenin)
- NOTCH1 (notch receptor 1)
- NUP62 (nucleoporin 62)
- PAX3 (paired box 3)
- PCBP1 (poly(rC) binding protein 1)
- PCNA (proliferating cell nuclear antigen)
- PSEN1 (presenilin 1)
- QDPR (quinoid dihydropteridine reductase)
- RFC1 (replication factor C subunit 1)
- ROS1 (ROS proto-oncogene 1, receptor tyrosine kinase)
- SHMT1 (serine hydroxymethyltransferase 1)
- SLC19A1 (solute carrier family 19 member 1)
- SLC46A1 (solute carrier family 46 member 1)
- SQSTM1 (sequestosome 1)
- TAGLN (transgelin)
- TBX1 (T-box transcription factor 1)
- TCN2 (transcobalamin 2)
- TGFB1 (transforming growth factor beta 1)
- TYMS (thymidylate synthetase)
- WLS (Wnt ligand secretion mediator)
